Compound: KN-62
Species: Homo sapiens
Database: Probes & Drugs

Targets (12):
- AMPC: biochemical pActivity 5.85
- CAMK2A (calcium/calmodulin dependent protein kinase II alpha): biochemical pActivity 5.99
- CAMK2B (calcium/calmodulin dependent protein kinase II beta): biochemical pActivity 6.0
- CAMK2D (calcium/calmodulin dependent protein kinase II delta): biochemical pActivity 6.42
- FTL (ferritin light chain): biochemical pActivity 4.8
- HTT (huntingtin): biochemical pActivity 5.8
- LMNA (lamin A/C): biochemical pActivity 4.9
- MAPT (microtubule associated protein tau): biochemical pActivity 4.58
- P2RX4 (purinergic receptor P2X 4): biochemical pActivity 4.0
- P2RX7 (purinergic receptor P2X 7): biochemical pActivity 8.0
- PTPN11 (protein tyrosine phosphatase non-receptor type 11): biochemical pActivity 4.9
- RORC (RAR related orphan receptor C): biochemical pActivity 4.95
